Compounds and their targets, Probes & Drugs
Organism: Homo sapiens
Each line gives the genes, then the name.

RPS6KA3 (inhibitor; covalent; biochemical pActivity 8.15; cellular pActivity 8.15) -> PD169505
RPS6KA5 (biochemical pActivity 5.65); PKN3 (inhibitor; biochemical pActivity 5.68) -> SB-744941
RPS6KA5 (biochemical pActivity 5.67); NQO2 (inhibitor; biochemical pActivity 6.47) -> GW785404X
RPS6KA5 (biochemical pActivity 5.81) -> SB-738561
RPS6KA5 (biochemical pActivity 6.21); ROCK2 (inhibitor; biochemical pActivity 6.09); ROCK1 (inhibitor; biochemical pActivity 5.83) -> SB-751399
RPS6KA5 (biochemical pActivity 6.9) -> SB-736290
RPS6KA5 (biochemical pActivity 7.42) -> PD242277
RPS6KA5 (covalent) -> PD235013
RPS6KA5 (covalent; biochemical pActivity 4.7; cellular pActivity 4.7) -> PD235014
RPS6KA5 (covalent; biochemical pActivity 5.8; cellular pActivity 5.8) -> PD235016
RPS6KA5 (covalent; biochemical pActivity 5.8; cellular pActivity 6.7) -> PD235017
RPS6KA5 (covalent; biochemical pActivity 5.9; cellular pActivity 5.9) -> PD235015
RPS6KA5 (covalent; biochemical pActivity 6.0; cellular pActivity 7.0) -> PD235009
RPS6KA5 (covalent; biochemical pActivity 6.4; cellular pActivity 6.2); RPS6KA4 (cellular pActivity 6.1) -> PD235019
RPS6KA5 (covalent; biochemical pActivity 6.5; cellular pActivity 6.5) -> PD235011
RPS6KA5 (covalent; biochemical pActivity 6.6; cellular pActivity 7.1); RPS6KA4 (cellular pActivity 5.5) -> PD235012
RPS6KA5 (covalent; biochemical pActivity 6.7; cellular pActivity 6.7) -> PD235010
RPS6KA5 (covalent; biochemical pActivity 7.2; cellular pActivity 7.7) -> PD235018
RPS6KA5 (covalent; biochemical pActivity 7.5; cellular pActivity 7.5) -> PD235008
RPS6KA5 (covalent; biochemical pActivity 7.7; cellular pActivity 7.7) -> PD235007
RPS6KA5 (inhibitor; biochemical pActivity 8.85) -> PMID15955699C24
RPS6KB1 (biochemical pActivity 4.28) -> S6K-18
RPS6KB1 (biochemical pActivity 5.77); SGK1 (biochemical pActivity 5.85) -> cisSGK3_PROTAC1
RPS6KB1 (biochemical pActivity 7.07) -> PD218225
RPS6KB1 (biochemical pActivity 8.04); AKT1 (biochemical pActivity 4.66) -> DG2
RPS6KB1 (inhibitor) -> AKT-IN-23
RPS6KB1 (inhibitor; biochemical pActivity 7.7) -> PF-4708671
RPSD (inhibitor) -> ERAVACYCLINE
RPSD (inhibitor); RPSI (inhibitor) -> CLOMOCYCLINE
RPSG (antagonist) -> MECLOCYCLINE
RPSJ (inhibitor); RPSA (inhibitor); RPL10L (inhibitor) -> PAROMOMYCIN
RPSL (binding agent); NADE (inhibitor) -> gentamicin
RPSL (inhibitor) -> ARBEKACIN
RPSL (inhibitor) -> SPECTINOMYCIN
RPSL (inhibitor) -> NETILMICIN
RRBP1 (inhibitor); RPLA (binding agent) -> RADEZOLID
RRM1 (biochemical pActivity 4.5) -> NSAH
RRM1 (cellular pActivity 5.44); RRM2 (cellular pActivity 5.44); RRM2B (cellular pActivity 5.44) -> BILD-1263
RRM1 (inhibitor; drug target); RRM2 (inhibitor; drug target); RRM2B (inhibitor; drug target) -> TEZACITABINE
RRM2 (binding agent) -> gallium maltolate
